TIMM8B (Homo sapiens): relations recorded in curated interaction databases

TIMM8B interacts with AIFM1 (IntAct/BioGRID) [PMID 29568061, 34079125]; ANKRD9 (BioGRID) [PMID 33961781]; AURKAIP1 (IntAct/BioGRID) [PMID 29568061]; BCKDK (IntAct/BioGRID) [PMID 32707033]; C15orf48 (BioGRID) [PMID 27499296]; C6orf15 (BioGRID) [PMID 33961781]; CAPZB (BioGRID) [PMID 35271311]; CLUAP1 (BioGRID) [PMID 29615496]; COQ10B (BioGRID) [PMID 27499296]; COQ8B (IntAct/BioGRID) [PMID 32707033]; COX14 (IntAct/BioGRID) [PMID 29568061]; COX4I1 (IntAct/BioGRID) [PMID 29568061]; DDX6 (BioGRID) [PMID 26344197]; DIABLO (BioGRID) [PMID 32877691]; ECPAS (BioGRID) [PMID 26344197]; EGFL8 (IntAct/BioGRID) [PMID 21988832]; EGLN3 (BioGRID) [PMID 26972000]; FOXI2 (IntAct/BioGRID) [PMID 25609649]; FOXQ1 (IntAct/BioGRID) [PMID 35140242]; GPATCH8 (IntAct/BioGRID) [PMID 26496610]; H4C1 (BioGRID) [PMID 30804502]; H4C11 (BioGRID) [PMID 30804502]; H4C12 (BioGRID) [PMID 30804502]; H4C13 (BioGRID) [PMID 30804502]; H4C14 (BioGRID) [PMID 30804502].
TIMM8B interacts with H4C15 (BioGRID) [PMID 30804502]; H4C16 (BioGRID) [PMID 30804502]; H4C2 (BioGRID) [PMID 30804502]; H4C3 (BioGRID) [PMID 30804502]; H4C4 (BioGRID) [PMID 30804502]; H4C5 (BioGRID) [PMID 30804502]; H4C6 (BioGRID) [PMID 30804502]; H4C8 (BioGRID) [PMID 30804502]; H4C9 (BioGRID) [PMID 30804502]; HADHB (BioGRID) [PMID 21988832]; KLC2 (IntAct/BioGRID) [PMID 26496610]; LYZL6 (BioGRID) [PMID 33961781]; MAP3K14 (IntAct/BioGRID) [PMID 30833792, 32707033]; MAPK15 (IntAct/BioGRID) [PMID 32707033]; MAX (BIND) [PMID 12808131]; MYC (BIND) [PMID 12808131]; MYO1C (IntAct/BioGRID) [PMID 26496610]; NAA50 (BioGRID) [PMID 26344197]; P2RY6 (IntAct/BioGRID) [PMID 30833792]; PARL (IntAct/BioGRID) [PMID 31617661]; PDYN (IntAct/BioGRID) [PMID 26186194, 28514442, 33961781]; PHB2 (BioGRID) [PMID 34079125]; PLGRKT (IntAct/BioGRID) [PMID 29568061]; PSPH (BioGRID) [PMID 26344197]; PTRH1 (BioGRID) [PMID 33961781].
TIMM8B interacts with RELA (BioGRID) [PMID 27609421]; RPS6KB2 (IntAct/BioGRID) [PMID 32707033]; SCO1 (IntAct/BioGRID) [PMID 29568061]; SFXN1 (IntAct/BioGRID) [PMID 29568061, 34079125]; SLC15A3 (IntAct/BioGRID) [PMID 30833792]; SLC25A12 (BioGRID) [PMID 32877691]; SOX6 (IntAct/BioGRID) [PMID 35140242]; STRADA (IntAct/BioGRID) [PMID 32707033]; TAF1 (BIND) [PMID 12808131]; TCF7L2 (IntAct/BioGRID) [PMID 30833792]; TGFB1 (BioGRID) [PMID 27684187]; TIMM13 (IntAct/BioGRID) [PMID 17353931, 26344197]; TIMM9 (BioGRID) [PMID 26344197]; TNIP2 (BioGRID) [PMID 27609421]; TRIB3 (IntAct/BioGRID) [PMID 32707033]; YBEY (IntAct/BioGRID) [PMID 28514442, 33961781]; ZNF385C (BioGRID) [PMID 33961781]; ZRANB1 (BioGRID) [PMID 35944360].
TIMM8B is in a complex with TIMM13 (IntAct) [PMID 14681455].